Relations of Homo sapiens MIR579 in curated interaction databases, through Pathway Commons

MIR579 interacts with AGO2 (BioGRID) [PMID 21562054].